# GO0004114 3 5 cyclic nucleotide phosphodiesterase activity

Organism: Homo sapiens
Source: miEAA, miRWalk GO mature

microRNAs (14):
- hsa-miR-103a-3p
- hsa-miR-124-3p
- hsa-miR-128-3p
- hsa-miR-130b-3p
- hsa-miR-16-5p
- hsa-miR-183-5p
- hsa-miR-18a-5p
- hsa-miR-196a-5p
- hsa-miR-19b-3p
- hsa-miR-26b-5p
- hsa-miR-335-5p
- hsa-miR-340-5p
- hsa-miR-7-5p
- hsa-miR-93-5p
